Organism: Homo sapiens
Source: miEAA, NPInter mature

microRNAs (30):
hsa-miR-1225-3p hsa-miR-1271-3p hsa-miR-1468-5p hsa-miR-149-3p hsa-miR-182-3p hsa-miR-196a-3p hsa-miR-216a-3p hsa-miR-223-3p hsa-miR-24-2-5p hsa-miR-3184-3p hsa-miR-3196 hsa-miR-328-3p hsa-miR-331-3p hsa-miR-34a-3p hsa-miR-34b-3p hsa-miR-34c-5p hsa-miR-3681-3p hsa-miR-423-5p hsa-miR-4257 hsa-miR-431-5p hsa-miR-449a hsa-miR-449b-3p hsa-miR-452-3p hsa-miR-4676-3p hsa-miR-579-3p
hsa-miR-665 hsa-miR-670-5p hsa-miR-760 hsa-miR-892c-3p hsa-miR-96-5p

microRNA set: BBC3
